Organism: Homo sapiens
Source: Enrichr library DisGeNET
Set type: genes associated with a disease
Resource: https://www.disgenet.org

Genes (22):
- SERPINC1 (serpin family C member 1)
- MPI (mannose phosphate isomerase)
- PMM2 (phosphomannomutase 2)
- F8 (coagulation factor VIII)
- ACE (angiotensin I converting enzyme)
- CGA (glycoprotein hormones, alpha polypeptide)
- LCT (lactase)
- F2 (coagulation factor II, thrombin)
- PC (pyruvate carboxylase)
- TAT (tyrosine aminotransferase)
- ALG6 (ALG6 alpha-1,3-glucosyltransferase)
- F10 (coagulation factor X)
- F5 (coagulation factor V)
- PLG (plasminogen)
- ATD (asphixiating thoracic dystrophy (chondroectodermal dysplasia-like syndrome))
- COX8A (cytochrome c oxidase subunit 8A)
- PRH1 (proline rich protein HaeIII subfamily 1)
- PRH2 (proline rich protein HaeIII subfamily 2)
- MGAT2 (alpha-1,6-mannosyl-glycoprotein 2-beta-N-acetylglucosaminyltransferase)
- SRD5A3 (steroid 5 alpha-reductase 3)
- DPM1 (dolichyl-phosphate mannosyltransferase subunit 1, catalytic)
- F9 (coagulation factor IX)

Set: Antithrombin III Deficiency
